Organism: Homo sapiens
Source: Human Phenotype Ontology gene annotations

Genes with this phenotype in their diseases (4):
- NF1 (neurofibromin 1): neurofibromatosis-Noonan syndrome (OMIM:601321, 12/20); neurofibromatosis type 1 (OMIM:162200, 240/533); spinal neurofibromatosis (OMIM:162210, 2/5); 2 more
- NF2 (NF2, moesin-ezrin-radixin like (MERLIN) tumor suppressor): NF2-related schwannomatosis (OMIM:101000, 2/55)
- SPRED1 (sprouty related EVH1 domain containing 1): Legius syndrome (ORPHA:137605)
- MSH6 (mutS homolog 6): mismatch repair cancer syndrome 3 (OMIM:619097, 1/1)

Genes in whose patients this phenotype was looked for and not seen (1):
- NF1 : Watson syndrome (OMIM:193520, 0/3)

Phenotype: Lisch nodules
The presence of pigmented, oval and dome-shaped raised hamartomatous nevi of the iris..
Identifier: HP:0009737
Synonyms: Iris hamartomas
Parent terms: is a Hamartoma of the eye; is a Iris nodule
